Organism: Homo sapiens
Source: Harmonizome dataset GeneSigDB Published Gene Signatures
Set type: PubMedID
Association: gene-PubMedID associations by PubMedID of publication reporting gene signature
Measurement: association by data aggregation

Genes (22):
- MAX (MYC associated transcriptional regulator X)
- CD83 (CD83 molecule)
- NR4A2 (nuclear receptor subfamily 4 group A member 2)
- TMEM184B (transmembrane protein 184B)
- ATF3 (activating transcription factor 3)
- KLF6 (KLF transcription factor 6)
- NFE2 (nuclear factor, erythroid 2)
- RCAN1 (regulator of calcineurin 1)
- FOSB (FosB proto-oncogene, AP-1 transcription factor subunit)
- JUND (JunD proto-oncogene, AP-1 transcription factor subunit)
- SOX4 (SRY-box transcription factor 4)
- TNFAIP3 (TNF alpha induced protein 3)
- KLF9 (KLF transcription factor 9)
- NFKBIA (NFKB inhibitor alpha)
- HOXA5 (homeobox A5)
- JUN (Jun proto-oncogene, AP-1 transcription factor subunit)
- GATA1 (GATA binding protein 1)
- VDR (vitamin D receptor)
- GTF2E1 (general transcription factor IIE subunit 1)
- NR4A1 (nuclear receptor subfamily 4 group A member 1)
- MEF2C (myocyte enhancer factor 2C)
- ZEB1 (zinc finger E-box binding homeobox 1)

Gene list: 15246160-table4
Study: PMID:15246160
Link: http://genesigdb.org/genesigdb/signaturedetail.jsp?signatureId=15246160-table4
